Organism: Mus musculus
Source: MSigDB 2026.2.Mm, Mammalian Phenotype Ontology

Members (69):
Acan, Akap9, Arl4d, Asxl1, Atpaf2, Axin1, Bmp7, Brd7, Brdt, Cert1, Chd7, Chtop, Cir1, Dact1, Dll1, Dll3, Dscc1, Dusp4, Efna1, Fgf3, Fgfr1, Fst, Gdf11, Gsk3a, Gt(ROSA)26Sor,
Hes7, Hotair, Hoxd11, Kat2a, Kat6a, Kmt5b, Lasp1, Lfng, Mllt3, Mta1, Nacc1, Ndc1, Noto, Nrarp, Pcsk5, Pex3, Phf20, Pik3cb, Polr1e, Ppp5c, Psip1, Rpl24, Rpl38, Rps7, Sf3b4,
Sfn, Sgo1, Sp8, Spns2, Stx8, T, Tacc3, Twsg1, Usp42, Vrtn, Wbp11, Wls, Wnt3a, Wnt5a, Wnt7a, Zbtb16, Zc3hc1, Zic3, Zmynd8

Set: MP_DECREASED_VERTEBRAE_NUMBER
a reduction from the normal number of the bony segments of the spinal column
Exact source: MP:0004645
